Pericyte, Embryo
Mus musculus, CellMarker 2.0

Cell Ontology: CL:0000669
Papers: A Single-Cell Transcriptomic Atlas of Human Neocortical Development during Mid-gestation. Neuron 2019 (PMID 31303374)
Tissue: Embryo
Condition: normal

Marker genes (1):
- Slc6a1 (solute carrier family 6 (neurotransmitter transporter, GABA), member 1): experiment (PMID 31303374)
